# phosphatidylinositol-3,5-bisphosphate 3-phosphatase activity

Organism: Bos taurus
Source: Gene Ontology annotations
Aspect: molecular function
Evidence codes: IBA biological aspect of ancestor; IEA electronic annotation; ISS sequence or structural similarity

Catalysis of the reaction: 1-phosphatidyl-1D-myo-inositol 3,5-bisphosphate + H2O = 1-phosphatidyl-1D-myo-inositol 5-phosphate + phosphate + 2 H+.

Genes annotated directly (2):
- MTMR2 (myotubularin related protein 2): enables, IEA; ISS; IBA
- MTM1 (myotubularin 1): enables, IEA; ISS; IBA

Genes annotated directly: enables, IEA (6):
- MTMR14 (myotubularin related protein 14)
- MTMR3 (myotubularin related protein 3)
- MTMR4 (myotubularin related protein 4)
- PTPRQ (protein tyrosine phosphatase receptor type Q)
- SYNJ1 (synaptojanin 1)
- SYNJ2 (synaptojanin 2)

Identifier: GO:0052629
Parent terms: is a phosphatidylinositol-3,5-bisphosphate phosphatase activity
